Organism: Homo sapiens
Source: Harmonizome dataset Pathway Commons Protein-Protein Interactions
Set type: interacting protein
Association: protein-protein associations from low-throughput or high-throughput protein-protein interaction data
Measurement: association by data aggregation

Genes (39):
ATP5F1B UBC PML PITPNA UQCRH PEX5 CDK2 ALDH2 FOXO3 HSPA4 SIRT4 NCOA2 HSPD1 HSPA1L NCAPD2 AR NDUFA9 HSP90B1 CMYA5 TTF2 HSPA5 RIF1 IDE ACSS1 SKP2
RB1 SNTB1 DNM1L MAP2K5 SIRT5 UGDH TP73 SBF1 PGAP1 HERC2 XRCC6 ATP5F1A HSPA9 GRN

Gene set: SIRT3
sirtuin 3. This gene encodes a member of the sirtuin family of proteins, homologs to the yeast Sir2 protein. Members of the sirtuin family are characterized by a sirtuin core domain and grouped into four classes. The functions of human sirtuins have not yet been determined; however, yeast sirtuin proteins are known to regulate epigenetic gene silencing and suppress recombination of rDNA. Studies suggest that the human sirtuins may function as intracellular regulatory proteins with mono-ADP-ribosyltransferase activity. The protein encoded by this gene is included in class I of the sirtuin family. Two alternatively spliced transcript variants that encode different proteins have been described for this gene. [provided by RefSeq, Jul 2008] (NCBI Entrez Gene Database, 23410)
Link: http://www.ncbi.nlm.nih.gov/gene/23410
